Set: Suffer from nerves 2010
Species: Homo sapiens
Database: Enrichr library UK Biobank GWAS v1
Set type: genes mapped to variants associated with a trait
Resource: https://www.ukbiobank.ac.uk/tag/gwas/

Genes (18):
MADD FAM167A BLK SEMA3E SATB2 CADM2 NUP160 SMARCC2 DTD1 MSRA SLC35C1 PINX1 CELF1 YLPM1 EIF3C RALYL TANC2 MC4R
